LRRC1 (Homo sapiens): relations recorded in curated interaction databases

LRRC1 interacts with APP (BioGRID) [PMID 21832049]; C1orf115 (BioGRID) [PMID 33961781]; C9orf78 (BioGRID) [PMID 35241646]; CACNG2 (BioGRID) [PMID 33961781]; CACNG4 (BioGRID) [PMID 33961781]; CACNG8 (BioGRID) [PMID 33961781]; CAV1 (BioGRID) [PMID 34079125]; CCNF (BioGRID) [PMID 36114006]; CDC5L (IntAct/BioGRID) [PMID 20467437]; CEP126 (IntAct/BioGRID/HPRD) [PMID 16169070]; CFTR (IntAct) [PMID 26618866, 36012204]; CHST8 (BioGRID) [PMID 33961781]; CLK3 (IntAct/BioGRID) [PMID 23602568, 28514442, 32707033, 33961781]; CNPY3 (IntAct/BioGRID) [PMID 26186194, 28514442, 33961781]; COMTD1 (BioGRID) [PMID 33961781]; CRMP1 (IntAct/BioGRID/HPRD) [PMID 16169070]; CUL3 (BioGRID) [PMID 35563538]; CXADR (BioGRID) [PMID 34079125]; DLG1 (BioGRID/HPRD) [PMID 11440998]; DLG4 (BioGRID/HPRD) [PMID 11440998]; DNAJC15 (BioGRID) [PMID 33957083]; EGLN3 (BioGRID) [PMID 26972000]; ELAVL1 (BioGRID) [PMID 19322201]; EPB41L5 (BioGRID) [PMID 33961781]; ERBIN (BioGRID/HPRD) [PMID 11440998].
LRRC1 interacts with ESR2 (IntAct) [PMID 21182203]; FRMD6 (IntAct) [PMID 28514442]; GAR1 (IntAct/BioGRID) [PMID 26496610]; GJA1 (BioGRID) [PMID 34079125]; GNLY (BioGRID) [PMID 33961781]; GPR45 (BioGRID) [PMID 33961781]; HNRNPL (BioGRID) [PMID 28611215]; HOXB6 (BioGRID) [PMID 33961781]; HS3ST6 (BioGRID) [PMID 33961781]; HSCB (IntAct/BioGRID) [PMID 28380382]; HTR2C (BioGRID) [PMID 33961781]; IL1R2 (IntAct/BioGRID) [PMID 28514442, 33961781]; ISLR (BioGRID) [PMID 33961781]; KCNJ2 (IntAct) [PMID 32541000]; KCNJ6 (IntAct/BioGRID) [PMID 28514442, 33961781]; KCNK3 (IntAct) [PMID 36012204]; KIF23 (BioGRID) [PMID 31586073]; KRAS (BioGRID) [PMID 34079125]; LYN (BioGRID) [PMID 34079125]; MAFB (BioGRID) [PMID 31822558]; MAPK14 (IntAct/BioGRID) [PMID 26186194, 28514442, 33961781]; MAPRE2 (BioGRID) [PMID 22939629]; MAST1 (IntAct/BioGRID) [PMID 32707033]; MRPS18A (BioGRID) [PMID 33961781]; MUSK (BioGRID) [PMID 20463225].
LRRC1 interacts with NLRP5 (IntAct/BioGRID) [PMID 26496610]; NTRK1 (IntAct/BioGRID) [PMID 35384245]; OBSL1 (BioGRID) [PMID 31343991]; PHPT1 (BioGRID) [PMID 28675297]; PLD6 (BioGRID) [PMID 35007762]; PPP1CA (IntAct/BioGRID) [PMID 26186194, 27880917, 28514442, 33961781]; PPP1CB (IntAct/BioGRID) [PMID 27880917]; PPP1CC (IntAct/BioGRID) [PMID 26186194, 27880917, 28514442, 33961781]; PPP1R12B (BioGRID) [PMID 33961781]; PPP5C (IntAct/BioGRID) [PMID 28330616]; PRSS22 (BioGRID) [PMID 33961781]; PTX4 (BioGRID) [PMID 33961781]; RBM23 (IntAct/BioGRID) [PMID 26186194, 28514442, 33961781]; RBMX2 (BioGRID) [PMID 33961781]; RECQL4 (BioGRID) [PMID 29229926, 34921745]; RHOB (BioGRID) [PMID 34079125]; RND2 (BioGRID) [PMID 31871319]; RPL36AL (BioGRID) [PMID 33961781]; SCRIB (BioGRID) [PMID 33961781]; SLX4 (IntAct/BioGRID) [PMID 19596235]; SNX27 (BioGRID) [PMID 34315543]; STX11 (IntAct/BioGRID) [PMID 28514442, 33961781]; SUGT1 (IntAct/BioGRID) [PMID 25036637, 33961781]; TRIM41 (BioGRID) [PMID 33961781]; TRIM67 (BioGRID) [PMID 36215168].
LRRC1 interacts with WFDC11 (BioGRID) [PMID 33961781]; ZNF414 (BioGRID) [PMID 33961781]; ZNF444 (BioGRID) [PMID 33961781]; ZNF550 (IntAct/BioGRID) [PMID 28514442, 33961781]; ZNF691 (BioGRID) [PMID 33961781]; ZNF707 (BioGRID) [PMID 33961781]; ZNF764 (BioGRID) [PMID 33961781]; ZRANB1 (BioGRID) [PMID 35944360].